Organism: Mus musculus
Source: CellMarker 2.0
Tissue: Aortic root
Condition: normal

Marker genes (8):
- Adgre1 (adhesion G protein-coupled receptor E1): reported as F4/80; experiment (PMID 31359001)
- Fcgr3 (Fc receptor, IgG, low affinity III): experiment (PMID 31359001)
- Cd86 (CD86 antigen): experiment (PMID 31359001)
- Itgam (integrin alpha M): reported as Cd11b; experiment (PMID 31359001)
- Fcgr2b (Fc receptor, IgG, low affinity IIb): experiment (PMID 31359001)
- Fcgr1 (Fc receptor, IgG, high affinity I): experiment (PMID 31359001)
- Cd68 (CD68 antigen): experiment (PMID 31359001)
- Lgals3 (lectin, galactose binding, soluble 3): experiment (PMID 31359001)

Cell type: Macrophage, Aortic root
Cell Ontology: CL:0000235
Papers: Atheroprotective roles of smooth muscle cell phenotypic modulation and the TCF21 disease gene as revealed by single-cell analysis. Nature medicine 2019 (PMID 31359001)
